Organism: Homo sapiens
Source: ChEA3, Enrichr query co-occurrence library
Content: the 300 genes that most often appear with the factor in gene lists submitted for enrichment analysis

Co-occurring genes (298):
BHLHE40, NCOA3, MRPS7, DDR2, DNPEP, STAT3, POLR1G, MRPS12, CTDSP2, TRAF3, FOS, EPRS1, FANCA, PRNP, SRCAP, EGR1, HOOK2, CEBPB, CSTB, COASY, ATF4, S100A10, ITM2C, HSPA8, PDPK1,
STIP1, MRPL41, PXDN, STAT1, POLR1B, PPIF, JUN, FOSL2, LMNA, DDOST, LDHA, LRIG1, GNPDA1, EIF1, LITAF, PSMC3IP, PGD, HSPD1, FTH1, ACTB, GAPDH, ALDOA, ACTN1, PSMA7, IRF1,
XBP1P1, TUBG1, CFL1, ESRRA, CDKN1A, H2AX, GPX1, PKN1, COX4I1, HOOK1, B3GNT2, HSPE1, FDPS, PITRM1, DUSP6, VCL, PRXL2A, CLTC, TPI1, HSP90AB1, GOLT1A, EFNA2, PRKCSH, MLF2, NFIL3,
CELSR1, PRDX5, RAN, ARHGDIA, GTPBP4, MYC, EZR, UQCR10, KLF6, WSB1, CTSB, CIRBP, NAPSA, JUNB, AURKB, FASN, RPL3, CNN2, ZFP36L1, PARK7, RPL18, VMP1, ACTG1, NFKB1, SSR2,
VSIG2, CTSD, BTG2, PGK1, PDLIM7, TUBB2A, SERINC3, RPS25, KCNH4, TRIB1, LGALS1, AK2, DDIT4, ARF4, SOAT2, SMAD7, ID3, CREM, JUND, DNMT1, VEGFA, RELA, ACTR2, CCDC86, S100A11,
UBE2D3, UBE2L3, AGPAT2, RAB5C, PHB1, STAT5B, GDI2, SDHC, LGALS3, VDR, BANF1, RMRP, PSMC5, PKM, HMBS, ERRFI1, PGF, S100A6, ENO1, ATF3, PFKFB3, HSPA5, PSMB8, RARA, MRTFA,
EIF6, SLC1A5, EIF3G, IRF2BP2, IER3, SREBF1, CPEB4, HNRNPAB, ARPC1B, HINT1, SOX4, SERPINB8, ATP6V0A1, FKBP2, CITED2, DUSP12, TUBA4A, HERPUD1, RSL1D1, PRKCD, BMAL1, KLF10, HMGA1, LDLR, FOSL1,
NAGLU, STAT5A, DCTPP1, FADS1, PRELID1, ATP5F1B, FLNB, SEC24C, PSMB5, EIF5A, ZMIZ1, CTSA, ATP6V1F, PLK1, EMC8, IRF8, ANXA2, MRPL20, GPX4, ACLY, OSER1, TNFRSF12A, ID1, DECR1, AP2S1,
HMOX1, PFKL, BSG, CCND3, ARTN, YBX1, CALU, FKBP4, SMAD3, MRPL4, P4HB, HSPH1, HSP90AA1, TFRC, SEPHS2, TXNIP, IMPDH2, PTRH2, CISD1, SLC7A6, FLOT1, ARHGEF2, RER1, RHOA, SLC3A2,
ARPC2, TMBIM1, PRDX1, INSIG1, POLR2E, ATP5F1D, MACROH2A1, SLC25A21, MDH2, ZFP36, GC, REXO2, SDF2L1, IFNGR2, CD44, VAMP3, DLEC1, HYOU1, RACK1, ID2, GLRX, FURIN, CALR, NPM1, SQSTM1,
ATP5MC1, NFKBIA, HIF1A, MAX, BCL6, NR3C1, CTSZ, CNBP, PRMT1, NDUFAF3, SLC38A1, CD63, BRD2, PSMB9, ATP6V1G1, PSMB3, BRCA1, NEURL1, SLC25A39, SYNGR2, DYNLL1, IER2, PSMD3, TSPAN14, RNASEH2C,
TAGLN2, PPP1R15A, FUBP1, PLIN2, CDKN1B, TMEM109, EGR2, TMED10, NDFIP1, MIEN1, VIM, ATP6V0B, HSPB1, SLC25A5, TNFAIP3, EIF4A1, JDP2, SERBP1, JPT1, ABCB1, PFDN2, PTP4A1, GLUL

Transcription factor: MLX (MAX dimerization protein MLX)
